Organism: Caenorhabditis elegans
Source: Gene Ontology annotations
Aspect: biological process
Evidence codes: IBA biological aspect of ancestor; IEA electronic annotation

Genes annotated directly (3):
- prp-39 (Pre-mRNA-processing factor 39): involved in, IBA
- snrp-3 (U1 small nuclear ribonucleoprotein C): involved in, IEA; IBA
- swp-1 (Protein SWAP;SURP motif domain-containing protein;Suppressor of white apricot N-terminal domain-containing protein): involved in, IBA

GO term: mRNA 5'-splice site recognition
Recognition of the intron 5'-splice site by components of the assembling spliceosome.
Identifier: GO:0000395
Synonyms: nuclear mRNA 5' splice site recognition; nuclear mRNA 5'-splice site recognition
Parent terms: is a mRNA splice site recognition; part of mRNA cis splicing, via spliceosome
